Organism: Mus musculus
Source: miEAA, miRWalk GO mature

microRNAs (12):
mmu-miR-30e-5p mmu-miR-223-3p mmu-miR-541-5p mmu-miR-362-5p mmu-miR-324-3p mmu-miR-136-5p mmu-miR-9-5p mmu-miR-149-5p mmu-miR-132-3p mmu-miR-340-5p mmu-mir-132 mmu-miR-7b-5p

microRNA set: GO0006020 inositol metabolic process
